Gene set: INTESTINAL MUCOSA
Species: Homo sapiens
Database: Enrichr library TISSUES Curated 2025
Set type: genes or proteins expressed in a tissue or cell type
Resource: https://tissues.jensenlab.org/Search

Genes (104):
ACSL5, AHCYL2, ANKRD49, ARHGEF38, ASAP3, ATP2B1, B3GNT6, BANK1, BTNL3, CCHCR1, CDC42EP4, CDHR3, CEACAM7, CERS6, CES3, CIDEB, COG4, CREB3L3, DCAF10, DEF8, DENND1C, DHX35, DOCK10, ELP6, FAM111A,
FAM13A, FBXL12, GDPD2, GPATCH2L, GPATCH4, HCK, HDAC11, HHLA2, HKDC1, IL17RE, KRT24, LRRFIP2, MAGI3, MARCHF1, MEP1B, MEPCE, METTL25, MFN1, MFSD11, MGAM, MICAL1, MLLT6, MPZ, MS4A12, MUC12,
MUC3B, MUC4, NABP1, ODAPH, P4HTM, PAG1, PAQR5, PEX26, PGPEP1, PID1, PIGG, PLA2G2A, PMP22, POF1B, PPP1R11, PPP1R14D, PPP4R3A, PRDM10, PRR5, PRRC2C, PYCARD, PYY, RESF1, RHOF, RNF186,
RNF20, SACK1E, SCN5A, SLC13A1, SLC38A12, SLITRK6, ST13, STAP2, SUSD2, TADA3, TASP1, TENT5C, TERF2IP, TM4SF20, TMEM134, TMEM214, TMEM260, TMIGD1, TOR4A, TRMO, TRMU, TTC38, VIRMA, VPS35, VSIG10,
WDR55, YTHDF1, ZDHHC7, ZNF3
